Phenotype: chemical compound accumulation: increased (antimony(3+))
Species: Saccharomyces cerevisiae S288C
Database: Saccharomyces Genome Database phenotype annotations
Parent terms: is a chemical compound accumulation: increased

Genes whose perturbation gives this phenotype (1):
- ARR3 (Arr3p): reduction of function, classical genetics, potassium antimonyl tartrate (3mM), increased intracellular accumulation of Sb(III) relative to wt, and similar to the levels accumulate PMID:37224717
